Organism: Homo sapiens
Source: miEAA, NPInter precursor

microRNAs (1):
- hsa-mir-24-1

microRNA set: NONHSAG009083
